# 3-methylglutaconic aciduria type 7

Organism: Homo sapiens
Source: DISEASES (Jensen lab), knowledge channel; confidence from 1 to 5

A 3-methylglutaconic aciduria that has material basis in homozygous or compound heterozygous mutation in the CLPB gene on chromosome 11q13.4.

Genes annotated directly (1):
- CLPB (ClpB family mitochondrial disaggregase): confidence 5, MedlinePlus

Identifier: DOID:0110003
Synonyms: 3-methylglutaconic aciduria type VII; 3-methylglutaconic aciduria type VII, with cataracts, neurologic involvement and neutropenia; MGA7; MGCA7
Parent terms: is a 3-methylglutaconic aciduria; is a neutropenia; is a cataract
